Organism: Homo sapiens
Source: Harmonizome dataset Pathway Commons Protein-Protein Interactions
Set type: interacting protein
Association: protein-protein associations from low-throughput or high-throughput protein-protein interaction data
Measurement: association by data aggregation

Genes (3):
KDM1A, SUV39H1, SUV39H2

Gene list: CCDC151
coiled-coil domain containing 151. This gene encodes a protein containing coiled-coil domains. The encoded protein functions in outer dynein arm assembly and is required for motile cilia function. Mutations in this gene result in primary ciliary dyskinesia. Alternative splicing results in multiple transcript variants encoding different isoforms. [provided by RefSeq, Oct 2014] (NCBI Entrez Gene Database, 115948)
Link: http://www.ncbi.nlm.nih.gov/gene/115948
